# nek3

Organism: Homo sapiens
Source: Harmonizome dataset GeneRIF Biological Term Annotations
Set type: biological term
Association: gene-biological term associations from literature-supported statements describing functions of genes
Measurement: association by literature curation

NIMA-related kinase 3. This gene encodes a member of the NimA (never in mitosis A) family of serine/threonine protein kinases. The encoded protein differs from other NimA family members in that it is not cell cycle regulated and is found primarily in the cytoplasm. The kinase is activated by prolactin stimulation, leading to phosphorylation of VAV2 guanine nucleotide exchange factor, paxillin, and activation of the RAC1 GTPase. Multiple transcript variants encoding different isoforms have been found for this gene.[provided by RefSeq, Mar 2009] (NCBI Entrez Gene Database, 4752)

Genes (2):
- NEK3 (NIMA related kinase 3)
- PRLR (prolactin receptor)
